# central nervous system myelin formation

Organism: Sus scrofa
Source: Gene Ontology annotations
Aspect: biological process
Evidence codes: IEA electronic annotation

The process in which the wraps of cell membrane that constitute myelin are laid down around an axon by an oligodendrocyte in the central nervous system.

Genes annotated directly (3):
- MAG (myelin associated glycoprotein): involved in, IEA
- TENM4 (teneurin transmembrane protein 4): involved in, IEA
- CNTN1 (contactin 1): involved in, IEA

Identifier: GO:0032289
Synonyms: central nervous system myelin sheath formation; myelin formation in central nervous system
Parent terms: is a myelin assembly; part of central nervous system myelination
